Cell type: Meso, Embryos
Species: Mus musculus
Database: singleCellBase
Papers: Molecular recording of mammalian embryogenesis
Tissue: Embryos

Markers, PMID 31086336 (7):
Hoxb1, Cdx1, Meox1, T, Twist2, Twist1, Hand1
